Chromosome 4
Sus scrofa, miEAA, miRBase Chromosomes precursor

microRNAs (14):
- ssc-mir-124a-1
- ssc-mir-137
- ssc-mir-190b
- ssc-mir-2411
- ssc-mir-30b
- ssc-mir-30d
- ssc-mir-9-1
- ssc-mir-92b
- ssc-mir-9795
- ssc-mir-9810
- ssc-mir-9825
- ssc-mir-9839
- ssc-mir-9849
- ssc-mir-9858
